# LCK (LCK proto-oncogene, Src family tyrosine kinase)

Organism: Homo sapiens
Source: KEA3, The Kinase Library library
Content: substrates predicted from peptide-array kinase motifs

Predicted substrates (66):
- VIM (vimentin)
- PHKB (phosphorylase kinase regulatory subunit beta)
- FHIT (fragile histidine triad diadenosine triphosphatase)
- PDCD4 (programmed cell death 4)
- PTPN6 (protein tyrosine phosphatase non-receptor type 6)
- LIME1 (Lck interacting transmembrane adaptor 1)
- SPTAN1 (spectrin alpha, non-erythrocytic 1)
- FBXO9 (F-box protein 9)
- MTHFD1L (methylenetetrahydrofolate dehydrogenase (NADP+ dependent) 1 like)
- PTPRT (protein tyrosine phosphatase receptor type T)
- ADD2 (adducin 2)
- PALS1 (protein associated with LIN7 1, MAGUK p55 family member)
- CHERP (calcium homeostasis endoplasmic reticulum protein)
- NYAP2 (neuronal tyrosine-phosphorylated phosphoinositide-3-kinase adaptor 2)
- ASAP2 (ArfGAP with SH3 domain, ankyrin repeat and PH domain 2)
- FRK (fyn related Src family tyrosine kinase)
- FCRL3 (Fc receptor like 3)
- PIEZO1 (piezo type mechanosensitive ion channel component 1 (Er blood group))
- LILRB1 (leukocyte immunoglobulin like receptor B1)
- PCYOX1 (prenylcysteine oxidase 1)
- ARAP3 (ArfGAP with RhoGAP domain, ankyrin repeat and PH domain 3)
- PGRMC1 (progesterone receptor membrane component 1)
- KAT2B (lysine acetyltransferase 2B)
- RRM1 (ribonucleotide reductase catalytic subunit M1)
- ELP3 (elongator acetyltransferase complex subunit 3)
- VCP (valosin containing protein)
- NDFIP2 (Nedd4 family interacting protein 2)
- CDK5 (cyclin dependent kinase 5)
- CDK11B (cyclin dependent kinase 11B)
- CSNK2A2 (casein kinase 2 alpha 2)
- SKAP1 (src kinase associated phosphoprotein 1)
- PI4KA (phosphatidylinositol 4-kinase alpha)
- SIT1 (signaling threshold regulating transmembrane adaptor 1)
- LILRB3 (leukocyte immunoglobulin like receptor B3)
- CCDC120 (coiled-coil domain containing 120)
- LANCL1 (LanC like glutathione S-transferase 1)
- TBK1 (TANK binding kinase 1)
- SNRNP70 (small nuclear ribonucleoprotein U1 subunit 70)
- SRSF9 (serine and arginine rich splicing factor 9)
- KAT2A (lysine acetyltransferase 2A)
- LILRB2 (leukocyte immunoglobulin like receptor B2)
- SHANK2 (SH3 and multiple ankyrin repeat domains 2)
- ARHGEF15 (Rho guanine nucleotide exchange factor 15)
- CDK11A (cyclin dependent kinase 11A)
- CDK1 (cyclin dependent kinase 1)
- RET (ret proto-oncogene)
- INPP5D (inositol polyphosphate-5-phosphatase D)
- SON (SON DNA and RNA binding protein)
- RBM25 (RNA binding motif protein 25)
- FAT2 (FAT atypical cadherin 2)
- CDK3 (cyclin dependent kinase 3)
- ABCC2 (ATP binding cassette subfamily C member 2)
- OSBPL11 (oxysterol binding protein like 11)
- LSM14B (LSM family member 14B)
- RFTN1 (raftlin, lipid raft linker 1)
- RPL4 (ribosomal protein L4)
- EIF4A3 (eukaryotic translation initiation factor 4A3)
- PLCG2 (phospholipase C gamma 2)
- CDK2 (cyclin dependent kinase 2)
- ANKRD26 (ankyrin repeat domain 26)
- PLEC (plectin)
- MFAP1 (microfibril associated protein 1)
- MCC (MCC regulator of Wnt signaling pathway)
- VAV1 (vav guanine nucleotide exchange factor 1)
- MAGI1 (membrane associated guanylate kinase, WW and PDZ domain containing 1)
- DAPP1 (dual adaptor of phosphotyrosine and 3-phosphoinositides 1)
